Organism: Homo sapiens
Source: KEA3, STRING.bind library
Content: physical partners from STRING

Interacting proteins (8):
PRKACA, PRKACB, PRKACG, PRKX, TSC22D1, TSC22D2, TSC22D3, TSC22D4

Kinase: STK32A (serine/threonine kinase 32A)
